# positive regulation of ubiquitin protein ligase activity

Organism: Xenopus tropicalis
Source: Gene Ontology annotations
Aspect: biological process
Evidence codes: ISS sequence or structural similarity

Any process that activates or increases the frequency, rate or extent of ubiquitin protein ligase activity.

Genes annotated directly (1):
- ube2s (ubiquitin conjugating enzyme E2 S): acts upstream of or within, ISS

Identifier: GO:1904668
Synonyms: positive regulation of protein ubiquitination activity; up regulation of protein ubiquitination activity; up regulation of ubiquitin ligase activity; up regulation of ubiquitin protein ligase activity; up-regulation of protein ubiquitination activity; up-regulation of ubiquitin ligase activity
Parent terms: is a positive regulation of ubiquitin-protein transferase activity; is a regulation of ubiquitin protein ligase activity
